GO term: Cul4A-RING E3 ubiquitin ligase complex
Species: Macaca mulatta
Database: Gene Ontology annotations
Description: A ubiquitin ligase complex in which a cullin from the Cul4A subfamily and a RING domain protein form the catalytic core; substrate specificity is conferred by an adaptor protein.
Identifier: GO:0031464
Synonyms: CDL4 complex; CRL4 complex; cullin-RING ligase 4A; DCX complex
Parent terms: is a Cul4-RING E3 ubiquitin ligase complex
Aspect: cellular component
Evidence codes: IBA biological aspect of ancestor; IEA electronic annotation

Genes annotated directly (5):
- ARIH1 (ariadne RBR E3 ubiquitin protein ligase 1): colocalizes with, IEA
- CRBN (cereblon): part of, IBA; IEA
- CUL4A (cullin 4A): part of, IEA; IBA
- ERCC8 (ERCC excision repair 8, CSA ubiquitin ligase complex subunit): part of, IBA; IEA
- TRPC4AP (transient receptor potential cation channel subfamily C member 4 associated protein): part of, IEA; IBA

Genes annotated directly: part of, IEA (13):
DDB1, DTL, DDB2, GLMN, COP1, CDKN1B, CUL4B, DCAF15, RBX1, DCAF1, DET1, WDTC1, DDA1
